Organism: Nakaseomyces glabratus CBS 138
Source: Gene Ontology annotations
Aspect: biological process
Evidence codes: IEA electronic annotation

Genes annotated directly (3):
- CAGL0D04466g: acts upstream of or within, IEA
- CAGL0J08030g: acts upstream of or within, IEA
- CAGL0L11198g: acts upstream of or within, IEA

Further genes annotated to more specific terms (2):
CAGL0D01716g, CAGL0L07348g

GO term: DNA strand elongation involved in mitotic DNA replication
Any DNA strand elongation involved in mitotic cell cycle DNA replication.
Identifier: GO:1902983
Synonyms: DNA strand elongation involved in mitotic cell cycle DNA replication
Parent terms: is a DNA strand elongation involved in nuclear cell cycle DNA replication; is a mitotic cell cycle process; part of mitotic DNA replication
Child terms with annotated genes: mitotic DNA replication lagging strand elongation (2); mitotic DNA replication leading strand elongation (1)
